microRNA set: CCDC14
Species: Homo sapiens
Database: miEAA, miRTarBase mature

microRNAs (19):
hsa-miR-1277-5p, hsa-miR-1285-5p, hsa-miR-16-2-3p, hsa-miR-192-5p, hsa-miR-195-3p, hsa-miR-21-5p, hsa-miR-215-5p, hsa-miR-29a-3p, hsa-miR-338-3p, hsa-miR-4268, hsa-miR-4302, hsa-miR-4530, hsa-miR-486-5p, hsa-miR-5586-5p, hsa-miR-6733-3p, hsa-miR-6796-3p, hsa-miR-922, hsa-miR-99a-3p, hsa-miR-99b-3p
